extracellular ligand-gated ion channel activity
Homo sapiens, Harmonizome dataset GO Molecular Function Annotations

Catalysis of the transmembrane transfer of an ion by a channel that opens when a specific extracellular ligand has been bound by the channel complex or one of its constituent parts. (Gene Ontology, GO_0005230)

Link: http://amigo.geneontology.org/amigo/term/GO:0005230
Set type: molecular function
Association: gene-molecular function associations from curated gene annotations
Measurement: association by literature curation

Genes (73):
CHRFAM7A, CHRNA1, CHRNA10, CHRNA2, CHRNA3, CHRNA4, CHRNA5, CHRNA6, CHRNA9, CHRNB1, CHRNB2, CHRNB3, CHRNB4, CHRND, CHRNE, CHRNG, GABRA1, GABRA2, GABRA3, GABRA4, GABRA5, GABRA6, GABRB1, GABRB2, GABRB3,
GABRD, GABRE, GABRG1, GABRG2, GABRG3, GABRP, GABRQ, GABRR1, GABRR2, GABRR3, GLRA1, GLRA2, GLRA3, GLRA4, GLRB, GRIA1, GRIA2, GRIA3, GRIA4, GRID1, GRID2, GRIK1, GRIK2, GRIK3, GRIK4,
GRIK5, GRIN1, GRIN2A, GRIN2B, GRIN2C, GRIN2D, GRIN3A, GRIN3B, HTR3A, HTR3B, HTR3C, HTR3D, HTR3E, P2RX1, P2RX2, P2RX3, P2RX4, P2RX5, P2RX6, P2RX7, PTK2B, TRPV1, ZACN
